# PD139618

Organism: Homo sapiens
Source: Probes & Drugs

Targets (4):
- TGM1 (transglutaminase 1): biochemical pActivity 5.38
- F13A1 (coagulation factor XIII A chain): covalent; biochemical pActivity 6.66
- TGM2 (transglutaminase 2): biochemical pActivity 7.46
- TGM3 (transglutaminase 3): covalent; biochemical pActivity 4.25
